GO term: arginase activity
Species: Arabidopsis thaliana
Database: Gene Ontology annotations
Description: Catalysis of the reaction: L-arginine + H2O = L-ornithine + urea.
Identifier: GO:0004053
Parent terms: is a hydrolase activity, acting on carbon-nitrogen (but not peptide) bonds, in linear amidines
Aspect: molecular function
Evidence codes: IBA biological aspect of ancestor; IDA direct assay; IEA electronic annotation; IGI genetic interaction; IMP mutant phenotype; ISS sequence or structural similarity

Genes annotated directly (2):
- ARGAH1 (arginase): enables, IMP PMID:18425591; IGI with SGD:S000006032 PMID:7770544; IEA; IBA
- ARGAH2 (Arginase/deacetylase superfamily protein): enables, IDA PMID:22188168; IDA PMID:35752016; IEA; ISS; 1 more
